# Fibroblast, Undefined, Renal Clear Cell Carcinoma

Organism: Homo sapiens
Source: CellMarker 2.0
Tissue: Undefined
Condition: Renal Clear Cell Carcinoma

Marker genes (4):
- ADAM17 (ADAM metallopeptidase domain 17): experiment (PMID 25170899)
- NECTIN1 (nectin cell adhesion molecule 1): reported as CD111; experiment (PMID 25170899)
- NGFR (nerve growth factor receptor): reported as CD271; experiment (PMID 25170899)
- PDGFRB (platelet derived growth factor receptor beta): experiment (PMID 25170899)

Cell Ontology: CL:0000057
Papers: Cell surface profiling using high-throughput flow cytometry: a platform for biomarker discovery and analysis of cellular heterogeneity. PloS one 2014 (PMID 25170899)
